# mitochondrial tRNA wobble position uridine thiolation

Organism: Schizosaccharomyces pombe
Source: Gene Ontology annotations
Aspect: biological process
Evidence codes: IBA biological aspect of ancestor; IC inferred by curator

The process in which a uridine residue at position 34 in the anticodon of a mitochondrial tRNA is post-transcriptionally thiolated at the C2 position. This process involves transfer of a sulfur from L-cysteine to position C2 by several steps.

Genes annotated directly (2):
- nfs1 (cysteine desulfurase Nfs1): involved in, IC
- slm3 (tRNA (5-methylaminomethyl-2-thiouridylate)-methyltransferase): involved in, IBA

Identifier: GO:1990799
Parent terms: is a tRNA wobble position uridine thiolation; is a mitochondrial tRNA wobble uridine modification; is a mitochondrial tRNA thio-modification
